Organism: Homo sapiens
Source: Rat Genome Database disease ontology annotations
Evidence codes: IAGP association of genotype and phenotype

Genes annotated directly (1):
- DICER1 (dicer 1, ribonuclease III): IAGP from ClinVar PMID:21205968

Disease: Ovarian Gynandroblastoma
Identifier: DOID:9008041
Parent terms: is a sex cord-gonadal stromal tumor
